GO term: JAK pathway signal transduction adaptor activity
Species: Macaca mulatta
Database: Gene Ontology annotations
Description: The binding activity of a molecule that brings together two molecules of the JAK signal transduction pathway, permitting them to function in a coordinated way.
Identifier: GO:0008269
Parent terms: is a signaling adaptor activity
Aspect: molecular function
Evidence codes: IEA electronic annotation

Genes annotated directly (1):
- IFNAR1 (interferon alpha and beta receptor subunit 1): enables, IEA
